Organism: Homo sapiens
Source: ChEA3, Enrichr query co-occurrence library
Content: the 300 genes that most often appear with the factor in gene lists submitted for enrichment analysis

Co-occurring genes (297):
BHLHE40, EGR1, CDKN1A, FOS, NFIL3, NCOA3, SGK1, JUN, DDIT4, ATF3, NPAS2, DUSP12, HOOK2, PXDN, DUSP6, JUNB, BCL6, MYC, PRNP, DLEC1, BTG2, KLF4, CCN2, TXNIP, IRS2,
VEGFA, NR4A1, ID2, GC, GADD45A, LRIG1, SMAD3, THBS1, FOSL2, CCND1, KLF9, DDR2, NR1D2, HHAT, PGAP3, RORA, PIK3R1, EGR2, NR1D1, PTP4A3, FKBP5, LGALS3, GADD45B, HMOX1, CCN1,
ERRFI1, CD44, MRTFA, PKN1, CEBPB, TRAF3, PDK4, KLF6, CITED2, SERPINB8, GATD3, RGS2, GDF15, PCDHB16, AURKB, SMAD7, PER2, TSC22D3, ID3, RHOB, ZFP36L1, PHLDA1, NFKBIA, TINAGL1, COL1A1,
SOX9, NDRG1, CXCL10, ADM, ARID5B, TIMP3, PDPK1, NR4A2, CHEK2, IER3, ABCA1, ETS2, DUSP5, PTGS2, SOX4, MAFB, PFKFB3, VSIG2, EGFR, PLPPR3, FOXO1, BTG1, CYP1B1, RUNX1, PER3,
FANCA, EPAS1, ANXA1, LONP1, HSPB1, ITM2C, CEBPD, ETS1, HECA, IRF1, MEF2C, SMIM29, HBEGF, ZBTB16, STAT1, CTDSP2, PDE4B, ZFP36, FN1, SLC2A1, SOCS3, TNFAIP3, SOCS2, ANGPTL4, CRY1,
IGFBP3, CELSR1, INSIG1, HOOK1, NR3C1, PLPP3, CXXC1, CD9, SERPINE2, ITPR1, MAFF, DUSP10, AHR, SDC4, ENC1, VIM, DHRS3, HERPUD1, MLF2, TGFBR2, ID1, LPAR1, CCND2, POLR1G, HIF1A,
PLK2, ITGA6, PRKCSH, NEDD9, SLC38A1, ATP1B1, MICAL2, PMEPA1, ETV5, GADD45G, TFRC, EMP1, FOXO3, PITRM1, FGFR1, FOSB, NRP1, DPYSL2, HIVEP2, EGLN3, TGFBI, CLOCK, KLF10, NEDD4L, SERPINE1,
AKAP12, FYN, USP2, NRIP1, NFKBIZ, CXCR4, CHD6, SULF2, NAV2, DUSP4, TNFRSF12A, CA2, ANXA2, TEF, CCNG2, CDC42EP3, MT2A, FBXO32, EFNA2, NOCT, TUBB2A, DNPEP, FHL2, STAT3, SLC7A5,
F2R, PSAT1, CD55, FLNB, ARRDC3, CLU, TGIF1, VLDLR, TRIB1, DAPK1, TNC, TCF7L2, CSRNP1, IER5, ACTN1, RETREG1, HSPH1, AHNAK, GSN, PTPRE, GJA1, ABTB2, PIGU, TIPARP, WEE1,
XBP1P1, COL4A1, GNPDA1, FADS1, PRKCA, BCAR3, ADRB2, SORL1, KLF2, BCL2, S100A10, HTRA1, UPP1, ITGA5, SYNE1, PPP1R3C, NIBAN1, S1PR1, FOXP1, ANK1, MAF, POLR1B, COL5A1, CD36, NUAK1,
ADAMTS1, EFNB2, TGM2, MGLL, LGALS1, EPHX1, CAMK1D, CSTB, JAG1, LPIN1, SKIL, SLC1A4, RND3, GEM, MTHFD2, FASN, MAP3K8, LGALSL, RARA, IRS1, LMO4, PPARG, LPL, CCL2, EGR3,
PLAT, INHBA, ZEB1, LDLR, MMP14, SATB1, TGFBR3, ICAM1, BASP1, COLEC11, DDIT3, SLC7A11, NFIA, NT5E, CREM, HSPA5, TGFB2, GRB10, GLUL, CNTN1, CBLB, IFIT3

Transcription factor: ARNTL (basic helix-loop-helix ARNT like 1)
